# negative regulation of hepatocyte proliferation

Organism: Rattus norvegicus
Source: Gene Ontology annotations
Aspect: biological process
Evidence codes: IEA electronic annotation; IMP mutant phenotype; ISO sequence orthology; ISS sequence or structural similarity

Any process that stops, prevents or reduces the frequency, rate or extent of hepatocyte proliferation.

Genes annotated directly (6):
- Smo (smoothened, frizzled class receptor): involved in, IMP PMID:22994359
- Cpb2 (carboxypeptidase B2): involved in, IMP PMID:19386599
- Ceacam1 (CEA cell adhesion molecule 1): involved in, IMP PMID:15467833; ISS; ISO
- Lims1 (LIM zinc finger domain containing 1): acts upstream of or within, ISO | involved in, IEA
- Cdkn2a (cyclin-dependent kinase inhibitor 2A): involved in, IMP PMID:24190239
- Lims2 (LIM zinc finger domain containing 2): acts upstream of or within, ISO | involved in, IEA

Identifier: GO:2000346
Parent terms: is a negative regulation of epithelial cell proliferation; is a regulation of hepatocyte proliferation
Regulates: negatively regulates hepatocyte proliferation
